short QT syndrome
Danio rerio, Alliance of Genome Resources disease annotations

A heart conduction disease that is characterized by heart arrhythmia defined as a short QT interval on an EKG (less than 300 ms) that does not significantly change with heart rate, tall and peaked T waves, and a structurally normal heart.

Identifier: DOID:0050793
Parent terms: is a heart conduction disease; is a syndrome; is a Cardiac Arrhythmias
Evidence codes: IEA electronic annotation; TAS traceable author statement

Associated genes (8):
- kcnj2b (potassium inwardly rectifying channel subfamily J member 2b): implicated via orthology, IEA based on KCNJ2 (Hsa)
- kcnh6a (potassium voltage-gated channel subfamily H member 6a): implicated, TAS (m230) PMID:18250272
- kcnh2a (potassium voltage-gated channel subfamily H member 2a): implicated via orthology, IEA based on KCNH2 (Hsa), Kcnh2 (Mmu)
- kcnj2a (potassium inwardly rectifying channel subfamily J member 2a): implicated via orthology, IEA based on KCNJ2 (Hsa)
- kcnq1.2 (potassium voltage-gated channel, KQT-like subfamily, member 1.2): implicated via orthology, IEA based on KCNQ1 (Hsa)
- kcnq1.1 (potassium voltage-gated channel subfamily Q member 1, tandem duplicate 1): implicated via orthology, IEA based on KCNQ1 (Hsa)
- kcnh2b (potassium voltage-gated channel subfamily H member 2b): implicated via orthology, IEA based on KCNH2 (Hsa), Kcnh2 (Mmu)
- slc4a3 (solute carrier family 4 member 3): implicated, TAS PMID:29167417 | implicated via orthology, IEA based on SLC4A3 (Hsa)
